Tryptophan metabolism(Homo sapiens)
Homo sapiens, Harmonizome dataset WikiPathways Pathways 2014

Link: http://www.wikipathways.org/instance/WP465_r79226
Set type: pathway

Genes (46):
- AADAT (aminoadipate aminotransferase)
- AANAT (aralkylamine N-acetyltransferase)
- ACAT1 (acetyl-CoA acetyltransferase 1)
- ACMSD (aminocarboxymuconate semialdehyde decarboxylase)
- AFMID (arylformamidase)
- ALDH1A1 (aldehyde dehydrogenase 1 family member A1)
- ALDH1A2 (aldehyde dehydrogenase 1 family member A2)
- ALDH2 (aldehyde dehydrogenase 2 family member)
- ALDH3A2 (aldehyde dehydrogenase 3 family member A2)
- ALDH9A1 (aldehyde dehydrogenase 9 family member A1)
- AOC1 (amine oxidase copper containing 1)
- AOX1 (aldehyde oxidase 1)
- ASMT (acetylserotonin O-methyltransferase)
- CAT (catalase)
- CYP19A1 (cytochrome P450 family 19 subfamily A member 1)
- CYP1A1 (cytochrome P450 family 1 subfamily A member 1)
- CYP1A2 (cytochrome P450 family 1 subfamily A member 2)
- CYP1B1 (cytochrome P450 family 1 subfamily B member 1)
- CYP2A13 (cytochrome P450 family 2 subfamily A member 13)
- CYP2C18 (cytochrome P450 family 2 subfamily C member 18)
- CYP2E1 (cytochrome P450 family 2 subfamily E member 1)
- CYP2F1 (cytochrome P450 family 2 subfamily F member 1)
- CYP2J2 (cytochrome P450 family 2 subfamily J member 2)
- CYP3A4 (cytochrome P450 family 3 subfamily A member 4)
- CYP4F12 (cytochrome P450 family 4 subfamily F member 12)
- CYP7B1 (cytochrome P450 family 7 subfamily B member 1)
- DDC (dopa decarboxylase)
- DHCR24 (24-dehydrocholesterol reductase)
- ECHS1 (enoyl-CoA hydratase, short chain 1)
- GCDH (glutaryl-CoA dehydrogenase)
- HAAO (3-hydroxyanthranilate 3,4-dioxygenase)
- HADH (hydroxyacyl-CoA dehydrogenase)
- HSD17B10 (hydroxysteroid 17-beta dehydrogenase 10)
- IDO1 (indoleamine 2,3-dioxygenase 1)
- INMT (indolethylamine N-methyltransferase)
- KYNU (kynureninase)
- MAOB (monoamine oxidase B)
- MDM2 (MDM2 proto-oncogene)
- OGDH (oxoglutarate dehydrogenase)
- PRMT1 (protein arginine methyltransferase 1)
- RNF25 (ring finger protein 25)
- TDO2 (tryptophan 2,3-dioxygenase)
- TPH1 (tryptophan hydroxylase 1)
- UBE3A (ubiquitin protein ligase E3A)
- UBR5 (ubiquitin protein ligase E3 component n-recognin 5)
- WARS1 (tryptophanyl-tRNA synthetase 1)
